Organism: Bos taurus
Source: Gene Ontology annotations
Aspect: cellular component
Evidence codes: IBA biological aspect of ancestor; IEA electronic annotation

Genes annotated directly (1):
- POP4: part of, IEA; IBA

Genes annotated directly: part of, IEA (9):
A0ABI0P2G1, Bos taurus (cattle) Nuclear RNase P (ENSBTAG00000044337.3), Bos taurus (cattle) Nuclear RNase P (ENSBTAG00000044427.2), Bos taurus (cattle) Nuclear RNase P (ENSBTAG00000044600.2), Bos taurus (cattle) Nuclear RNase P (ENSBTAG00000045394.3, ENSBTAG00000048405.2), Bos taurus (cattle) Nuclear RNase P (ENSBTAG00000063290.1), POP5, RPP14, RPP40

Complexes and other annotated entities (3):
- long non-coding RNA NONBTAT001171.2: part of, IEA
- microRNA mir-685: part of, IEA
- ribonuclease P RNA component: part of, IEA

Further genes annotated to more specific terms (8):
HSD17B10, POP1, POP7, RPP21, RPP25, RPP30, RPP38, TRMT10C

GO term: ribonuclease P complex
A ribonucleoprotein complex that catalyzes cleavage of the leader sequence of precursor tRNAs (pre-tRNAs), generating the mature 5' end of tRNAs.
Identifier: GO:0030677
Synonyms: RNase P complex
Parent terms: is a endoribonuclease complex; is a ribonucleoprotein complex
Child terms with annotated genes: mitochondrial ribonuclease P complex (2); multimeric ribonuclease P complex (9)
